Organism: Drosophila melanogaster
Source: singleCellBase
Tissue: Brain

Markers, PMID 31566561 (7):
mira Lmp chinmo sip1 dpn plum Oatp74D

Markers, PMID 31566561 (5):
- dpn (deadpan)
- Eip93F (Ecdysone-induced protein 93F)
- mira (miranda)
- stg (string)
- Syp (Syncrip)

Cell type: Neuroblasts, Brain
Subtypes: Early neuroblast; Late neuroblast
Papers: Coopted temporal patterning governs cellular hierarchy, heterogeneity and metabolism in Drosophila neuroblast tumors
